Organism: Homo sapiens
Source: Harmonizome dataset DisGeNET Gene-Disease Associations
Set type: disease
Association: gene-disease associations curated from genetic association studies
Measurement: genetic association by data aggregation from genome-wide association and other genetic association studies

Genes (74):
ACSBG1, ALB, APC, BDNF, BMP4, CD55, CFTR, CHPT1, CLCA1, CRP, CTLA4, CTNNB1, DHDDS, ECE1, EDN3, EDNRB, ERCC2, F5, GDNF, GGT1, GGTLC3, GUCA2B, GUCY2C, HLA-DPA1, HLA-DPB1,
IL10, IL6, INHBA, JAK2, JAK3, KDR, KIT, KITLG, MEFV, MITF, MT-CO1, MT-CO2, MT-CO3, MT-ND1, MT-ND4, MT-ND5, MT-ND6, MVK, MYC, NGF, NOD2, NOTCH3, NRTN, PDGFRA, PDGFRB,
PRTN3, PTGES, PTGS2, PTPN22, RAPH1, RET, SDHA, SDHB, SDHC, SDHD, SEMA3C, SEMA3D, SLC26A9, SLC6A14, SLC9A3, SMAD1, SOX10, SST, STK11, TBCE, TNFRSF1A, TREH, TYMS, WDR11

Set: Intestinal Obstruction
Link: https://www.disgenet.org/browser/0/1/0/C0021843
